POMGNT1
Homo sapiens, miEAA, miRTarBase mature

microRNAs (29):
- hsa-miR-103a-3p
- hsa-miR-744-5p
- hsa-miR-7110-5p
- hsa-miR-6803-5p
- hsa-miR-93-3p
- hsa-miR-1275
- hsa-miR-450a-2-3p
- hsa-miR-7109-5p
- hsa-miR-6852-5p
- hsa-miR-7106-3p
- hsa-miR-660-3p
- hsa-miR-4667-3p
- hsa-miR-92a-3p
- hsa-miR-5193
- hsa-miR-185-3p
- hsa-miR-4665-5p
- hsa-miR-6842-5p
- hsa-miR-4260
- hsa-miR-4469
- hsa-miR-1470
- hsa-miR-6752-5p
- hsa-miR-6751-5p
- hsa-miR-222-3p
- hsa-miR-5572
- hsa-miR-6835-5p
- hsa-miR-330-5p
- hsa-miR-4283
- hsa-miR-4489
- hsa-miR-3121-5p
